POU5F2 (Homo sapiens): relations recorded in MSigDB transcription factor motif sets

POU5F2 has its expression controlled by FOXF2; MEIS1.